ZNF708 (zinc finger protein 708)
Homo sapiens, ChEA3 tissue library, prostate

Content: genes co-expressed with the factor in samples of this tissue

Co-expressed genes (300):
ZNF493, KRABD5, ZNF431, USF3, ZNF587, PHC3, ZBTB37, ZNF780B, TET2, ZNF43, ZNF280D, GOLGB1, UBN2, KANSL1L, ZNF320, ZNF91, ZNF808, GCC2, ZNF254, ZNF721, MPV17L, GK5, ZNF562, THUMPD1, ZNF33B,
BRWD1, ZFP14, DPY19L3, INO80D, ZNF891, ZNF417, MRTFB, ZNF507, SHPRH, HOOK3, ZNF587B, SMAD2, ZNF528, AGO3, ZNF737, ZNF621, ZNF841, PLEKHA5, ATAD2B, ZNF233, TNRC6B, CCDC186, N4BP2L2, SCAF11, MDM4,
PUS7L, HYCC2, ZNF880, POU5F2, MED28, ZNF480, ZNF268, TAB3, MBD5, FBXL20, ZNF529, NKTR, SMG1, ZNF606, INTS6, ZNF652, FAM241A, RGPD6, ZNF33A, ZNF506, ZNF141, NOTCH2NLA, ZNF283, ZNF667, ZNF37A,
ZNF790, SBF2, PIAS2, TTC3, DNAL1, RC3H1, ZNF675, NEDD4, ZNF586, ZKSCAN1, ZNF264, ZNF776, EPC1, DYNAP, ZNF470, TEX9, HLA-DQA1, PCCA, NHLRC2, AC092881.1, LONP2, NOPCHAP1, VPS13C, CCDC125, SECISBP2L,
RPAP2, SLC35A3, FAM227A, ZBTB44, ZNF253, ZNF780A, RP11-226E21.4, ZNF559-ZNF177, BLOC1S6, USP34, FSIP2, LRP2BP, LPP, ABCA5, GOLGA4, LATS1, ZNF850, BBIP1, SAR1B, DDX17, TLK1, DNAJC10, RP11-1023L17.1, RP11-124L9.2, TIGD1,
RALGAPA1, CFLAR, ZNF782, FRK, MKLN1, ZNF429, CPLANE1, ZNF552, REL, B4GALNT2, MYSM1, BLTP1, KMT2C, WDPCP, ODF2L, ZNF814, ZNF546, COBLL1, ATP9B, MIPOL1, ZNF549, ARID1B, ZNF124, KIAA0825, ZNF440,
BMS1P1, MORC4, CLN5, ARIH1, MSI2, AMN1, ZNF568, ZNF382, CATSPER2, ZNF559, EXOSC6, TVP23C, SFT2D2, FARP1, REV3L, ZNF432, ZNF37BP, ELK4, DTWD1, XRN1, ARL17B, ATXN3, PLEKHM3, THAP6, FAM47E,
LHFPL5, TRIP11, CFAP70, SENP6, ZDHHC21, ZNF426, MPDZ, ERVW-1, ZSCAN30, PIKFYVE, CLASP2, ZNF85, BRAF, ATF7IP, AKR1B15, ACADSB, SLX4IP, MYO9A, BIRC6, ZNF519, CA5B, MINDY2, ALG11, ZFYVE16, SPATA6L,
ZNF26, CEP43, SCAI, ZNF793, C12orf76, ZFP30, ZNF100, CDKL5, C8orf34, CTD-2245F17.3, ZNF573, PLCB1, TPH2, TAS2R30, RANBP2, RP11-274B21.1, AC073333.1, FGF13, NPAP1, AAK1, ORC4, NFAT5, TMEM45A, LCOR, RBM47,
HELZ, PSMD10P1, CRYBG3, BAZ2B, LCLAT1, LRRTM2, SMG1P1, ARHGAP12, PFN1P2, ZNF347, KPNA5, SPICE1, TAOK1, ZNF451, TRPM7, MAP3K2, ZNF611, ZNF704, GPR155, FAM221A, RORA, TMEM212, EFCAB13, PDE6A, OLA1P3,
UTRN, DDHD1, TCTN1, ICA1L, ZNF483, ABCA9, PHF3, SYNJ2BP, NPIPB4, ZNF445, UGGT2, N4BP2, ZNF181, ZNF571, ASH1L, ATG2B, PCMTD1, PAPPA, CENPC, PCDHA4, ACTR3C, DCAF16, RP11-437B10.1, DMAC2L, ARID2,
AL136097.1, ACSM2A, CSPG4P12, MON2, ANKRD36, AL023806.1, NAPG, DMXL1, ZNF160, SLC25A16, RAB3IP, RELCH, RFX3, ZNF224, ELF2, SLC60A2, DAAM1, ASPA, CCDC171, CHD6, AKAP11, ZBTB20, SMG1P3, PBOV1, GOLGA2P5
